detection of chemical stimulus involved in sensory perception of sour taste
Homo sapiens, Gene Ontology annotations

The series of events required for a sour taste stimulus to be received and converted to a molecular signal.

Identifier: GO:0001581
Synonyms: perception of sour taste, detection of chemical stimulus; perception of sour taste, sensory transduction of chemical stimulus; sensory detection of chemical stimulus during perception of sour taste; sensory detection of sour taste; sensory transduction of chemical stimulus during perception of sour taste; sensory transduction of sour taste
Parent terms: is a detection of chemical stimulus involved in sensory perception of taste; part of sensory perception of sour taste
Aspect: biological process
Evidence codes: IEA electronic annotation; ISS sequence or structural similarity

Genes annotated directly (2):
- PKD1L3 (polycystin 1 like 3, transient receptor potential channel interacting): involved in, ISS
- PKD2L1 (polycystin 2 like 1, transient receptor potential cation channel): involved in, ISS; IEA

Shown not to apply (1):
- PKD1L3 : involved in, ISS
